GSK3B (Homo sapiens): relations recorded in MSigDB transcription factor motif sets

GSK3B has its expression controlled by AR; ATF4; ATP12A; CBFA2T2; CBFA2T3; CEBPA; GATA1; HAND1; ITGAL; LEF1; MAZ; MYB; MYC; MYOD1; NKX2-1; NR1H4; OR5I1; PAX4; PAX5; PBX1; PITX2; REPIN1; RFX1; SP1; SP3.
GSK3B has its expression controlled by SREBF1; TFAP4; TFCP2; VDR; ZNF384.